URI1
Homo sapiens, miEAA, miRTarBase mature

microRNAs (2):
hsa-miR-376a-5p, hsa-miR-598-3p
